Organism: Schizosaccharomyces pombe
Source: Gene Ontology annotations
Aspect: molecular function
Evidence codes: IDA direct assay

Genes annotated directly (1):
- hal3 (thymidylate synthase): enables, IDA PMID:23962284

GO term: phosphopantothenoylcysteine decarboxylase activity
Catalysis of the reaction: N-[(R)-4-phosphonatopantothenoyl]-L-cysteinate + H+ = CO2 + pantetheine 4'-phosphate.
Identifier: GO:0004633
Parent terms: is a carboxy-lyase activity
